8-MG-BA
Homo sapiens, Enrichr library DepMap WG CRISPR Screens Sanger CellLines 2019

Set type: genes whose CRISPR knockout reduces the fitness of a cancer cell line
Resource: https://depmap.org/

Genes (762):
AADAT, AAR2, AASDHPPT, ACTR3, ADAM10, ADAT3, ADGRG4, ADH5, AGAP6, AGBL3, AHNAK, AIFM1, AIRIM, AK2, AKAP3, ALDH6A1, ALG10, ALG13, ALG6, ANGPTL5, ANKRD36, ANP32B, ANTXRL, AP3B1, AP3S1,
APOBEC4, ARHGAP11A, ARHGAP24, ARHGAP8, ARHGEF33, ARID2, ARL8B, ARMC5, ARPC2, ASH2L, ASNS, ATAD2, ATAD5, ATL2, ATOX1, ATP5F1B, ATP5MGL, ATP5PB, ATP5PD, ATP5PO, ATP6V0D2, AVEN, BAK1, BAP1, BARD1,
BAZ1B, BCKDHA, BCL2L12, BCS1L, BIRC2, BLOC1S6, BMP5, BMPR1A, BOLA3, BPTF, BRD7, BRI3, BRWD1, BTF3, BTF3L4, BUD13, C12orf75, C16orf90, C19orf53, C2orf76, CAB39, CACNG6, CAP1, CBX3, CCAR1,
CCDC174, CCDC38, CCDC66, CCNB1, CCNE1, CCNL1, CD9, CDCA3, CDCA5, CDIPT, CDK12, CDK2, CELSR2, CENATAC, CENPH, CEP192, CEP290, CERS5, CFAP20, CFLAR, CHCHD1, CHCHD2, CHCHD3, CHD1, CHD4,
CHORDC1, CHRFAM7A, CIP2A, CITED2, CKAP2, CKS2, CMC2, CMTR1, CNOT1, CNTRL, COMMD3, COQ2, COQ4, COX18, COX20, COX6C, COXFA4, CP, CPSF4, CRIPTO, CRLS1, CSTA, CSTF1, CSTF2, CTAGE9,
CTDNEP1, CTU1, CTU2, CUL1, CWF19L1, CWF19L2, CXCL2, CXXC1, CYB5R4, CYCS, CYP39A1, DAZL, DCPH1, DCTN4, DDA1, DDX11, DDX28, DDX3X, DDX42, DDX51, DDX55, DEFB103A, DEFB103B, DEFB106B, DHODH,
DHPS, DIPK1A, DIS3, DNAAF10, DNAJC11, DNLZ, DNM1L, DNMT1, DOHH, DPAGT1, DPY30, DRD5, DSCC1, DYDC1, E2F3, E4F1, EAPP, EEF1AKMT1, EEF1G, EEF2KMT, EFNA3, EIF1AY, EIF3H, EIF4G1, EIF4H,
ELF2, ELOF1, ELP2, ELP5, EMC2, EMC7, ENDOG, ENTPD4, EOLA2, EP400, EPC1, ERCC6L, ERI1, ERVV-1, EXOG, EXOSC10, F2R, FAAP20, FAAP24, FABP2, FAM13B, FAM168A, FAM91A1, FAR2, FBXO42,
FCER1A, FCGR1A, FDXR, FEN1, FH, FIS1, FMC1-LUC7L2, FNBP4, FNTB, FRG2C, FTSJ3, FXN, G6PD, GABARAP, GABPB1, GAPDH, GAR1, GCSAML, GEMIN2, GFER, GJB3, GLB1L, GLRX3, GLRX5, GNAQ,
GNB1L, GPX4, GPX8, GTF2H2, GTF2H3, GTF2IRD2B, GTF3C3, GTF3C4, GTF3C5, GTPBP10, GTPBP8, GTSE1, H2AB1, H2AC12, H2AC18, H2AC19, H2AC20, H2AC4, H2BC18, H2BC5, H3-3B, H3C1, H3C11, H3C15, H3C8,
H4C16, HAPLN2, HDGFL2, HIGD1A, HIRA, HLA-B, HMGN2, HMGXB3, HNRNPA2B1, HNRNPM, HOPX, HSCB, HSD17B10, HSF1, HSP90B1, HSPD1, HUS1, HYOU1, ICE2, IDH3A, IGFBP1, IGFLR1, IKBKG, IL23A, ING3,
INTS10, INTS12, INTS14, INTS15, INTS5, IPO7, IPO9, IQCB1, IRF2BP1, ISCA2, ITGAV, ITM2B, ITPR2, KANSL1, KAT5, KAT7, KATNB1, KCNJ9, KCTD6, KDM2A, KIF25, KISS1, KLF16, KLRF2, KMT2D,
KRT1, KRTAP12-4, KRTAP19-7, KRTAP4-4, KRTAP5-5, KRTAP5-8, KRTAP9-8, KTI12, L1TD1, LAGE3, LAMTOR2, LARP1B, LARP4, LARS2, LCE2B, LCMT1, LENG8, LETM2, LHX4, LIMS4, LIPT1, LLPH, LOC101059918, LRP6, LRPPRC,
LSM10, LUC7L2, LYRM2, MAD2L1BP, MAEA, MALL, MAN1A2, MAP3K7, MAPK1IP1L, MARS2, MAST2, MATN1, MATR3, MBTPS2, MCIDAS, MCL1, MCTS1, MEAF6, MED26, METAP1, METAP2, METTL9, MFSD11, MICAL1, MIS18A,
MIS18BP1, MIX23, MLST8, MMS19, MOCS2, MPHOSPH8, MPPE1, MPV17L2, MPZL3, MRE11, MRGBP, MRM2, MRPL11, MRPL17, MRPL18, MRPL19, MRPL20, MRPL22, MRPL23, MRPL24, MRPL27, MRPL28, MRPL3, MRPL30, MRPL32,
MRPL37, MRPL38, MRPL39, MRPL4, MRPL40, MRPL41, MRPL43, MRPL44, MRPL45, MRPL46, MRPL47, MRPL48, MRPL55, MRPL57, MRPL58, MRPL9, MRPS11, MRPS12, MRPS16, MRPS18A, MRPS18C, MRPS2, MRPS25, MRPS26, MRPS27,
MRPS30, MRPS33, MRPS34, MRPS35, MRPS5, MT1B, MT1HL1, MTAP, MTERF2, MTG2, MTIF2, MTNAP1, MTO1, MTPAP, MTRF1, MTRF1L, MYG1, MYH9, MYOD1, NAA25, NAA35, NAA38, NACA, NAE1, NARS2,
NASP, NBAS, NBN, NCF1, NDOR1, NDUFA10, NDUFA3, NDUFA8, NDUFA9, NDUFAB1, NDUFAF2, NDUFAF6, NDUFB1, NDUFB10, NDUFB4, NDUFB7, NDUFC1, NDUFC2, NDUFS2, NDUFS5, NEK5, NELFA, NELFE, NFATC2IP, NFE2L3,
NFYA, NHLRC2, NIT2, NME2, NOA1, NOC3L, NOC4L, NOLC1, NOP2, NOP53, NOP9, NOTCH2NLA, NPHP3, NPL, NR2C2AP, NRAS, NRDC, NSMCE1, NSMCE2, NSMCE3, NSUN4, NUDCD3, NUP35, NUP42, NXF2,
NXT1, ODF1, OIP5, OLA1, ORC3, ORC5, OSBP, OSTF1, OTUD4, OTUD5, OXA1L, PAF1, PAICS, PARL, PARS2, PAX3, PAXBP1, PCDHB14, PCDHGA1, PCNP, PDCD5, PDCL, PDS5A, PDSS1, PELO,
PFDN1, PFDN5, PGAM1, PGK1, PGPEP1, PI4KA, PIGC, PIGL, PIGY, PINX1, PITRM1, PKN2, PLA2G10, PLA2G4B, PLAC9, PLG, PLGLB1, PNKP, POGZ, POLQ, POLR1D, POLR1E, POLR3D, POTEG, POU2F1,
PPA2, PPP1CA, PPP1R15B, PPP1R35, PPP2CA, PPP2R2A, PPP6R3, PQBP1, PRCC, PRDM10, PRDX1, PRKACA, PRKAR2A, PRKRA, PRKRIP1, PRR3, PRRC2A, PSG11, PSMC5, PSMD8, PSME3, PSMG2, PSTK, PTMS, PTP4A1,
PTPA, PTPN20, PXYLP1, QRSL1, RAB21, RAB28, RAB41, RAD9A, RAP1B, RAVER2, RB1CC1, RBM10, RBM11, RBM18, RBM48, RC3H1, RCOR1, RDM1, RELA, REV3L, RFC1, RFPL2, RFPL4A, RGPD4, RGS13,
RHNO1, RILP, RLIM, RMI1, RMND1, RNF103-CHMP3, RNF11, RNF139, RNF168, RNF25, RNF40, RNF8, RPL26L1, RPP25L, RPRD1B, RPRD2, RPS19BP1, RPS6KB1, RPUSD4, RRAGA, RSPH9, RTCB, RTEL1, RTN4IP1, RTRAF,
RUMY4, RWDD4, SANBR, SARS2, SART1, SAT2, SCARF1, SCG5, SDHAF1, SEPSECS, SFSWAP, SHQ1, SIGLEC11, SINHCAF, SKA3, SKAP2, SKP2, SLC25A28, SLC25A38, SLC25A46, SLC25A5, SLC31A1, SMG7, SMS, SNAP23,
SNRPA, SNRPC, SNX14, SOD2, SOX30, SPANXN3, SPMIP10, SRF, SRP14, SRP72, SRPRB, SSBP3, STAM, STIL, STXBP3, STYX, SUGT1, SURF4, SURF6, TADA2A, TAF1D, TAF2, TAF8, TAF9B, TAMM41,
TARS2, TBC1D7, TBCC, TBCE, TCEAL9, TEFM, TELO2, TEX46, TFB2M, TFDP1, THG1L, TIGD4, TIMM17A, TIMM22, TIMM23, TIMM29, TIMM8A, TIPRL, TLK2, TMEM126B, TMEM184C, TMEM243, TMEM258, TNP1, TNPO1,
TOE1, TOMM20, TOR1AIP2, TPI1, TRA2B, TRAIP, TRAPPC13, TRIM37, TRIM61, TRIR, TRMT11, TSC22D2, TSEN2, TSEN34, TSEN54, TSLIG3B, TTF1, TUBG2, TUFM, TVP23C, TXNRD1, TYW1B, UBA3, UBA6, UBC,
UBE2H, UBE2N, UBE3D, UBQLN4, UBXN4, UCHL5, UFM1, UPK3BL1, UQCRC2, UQCRH, URM1, USP1, USP7, USP8, UTP23, VBP1, VDAC2, VHL, VOPP1, VPS26A, VPS4B, VPS50, VRK1, WAC, WBP1,
WDR24, WDR55, WDR59, WDR73, WDR74, WNT6, WWTR1, XRCC2, XRCC4, XRN1, YARS2, YEATS4, YIPF3, YPEL5, YTHDF2, YWHAE, YY1, ZC3H13, ZC3H18, ZCRB1, ZDHHC18, ZMAT5, ZNF143, ZNF148, ZNF431,
ZNF468, ZNF486, ZNF574, ZNF670, ZNF69, ZNF705D, ZNF705G, ZNRD2, ZRSR2, ZSCAN4, ZW10, ZWILCH
